# ZSCAN9 (zinc finger and SCAN domain containing 9)

Organism: Homo sapiens
Source: ChEA3 tissue library, pancreas
Content: genes co-expressed with the factor in samples of this tissue

Co-expressed genes (300):
PGBD1, ZSCAN16, CAMKMT, WDR70, AGK, EEF1A1P30, RP11-212P7.1, ZSCAN26, ZKSCAN4, C1GALT1C1L, KLHL31, ZNF138, AC010468.1, ASTE1, HSP90AA2P, TBC1D7, POLG2, TAF11, EEF1A1P14, DBF4P1, RP11-941H19.2, AL161905.1, MFSD8, NDUFAF7, ACTG1P19,
AC009362.2, RPL7P26, POLR1C, EEF1A1P25, PPIL3, CTC-559E9.6, GORAB, NPM1P46, RPL7P23, HNRNPA1P22, WDR53, ZNF112, ERMARD, AC005251.3, TXNRD3, ERCC8, TPI1P2, RP11-151F5.2, RP11-146N23.1, ACTG1P12, CCNT2, EEF1A1P8, RP11-220D10.1, LTV1, CENPQ,
USPL1, ZNF461, RPL7P1, SYNJ2BP-COX16, RPS27AP3, RPL7P7, RPL26P19, RPS3AP49, RPL3P7, NDUFAF4, MRPL3P1, RPL12P1, NAA35, MMADHC, RPL7P59, RPL7P48, RPS23P1, GAPDHP2, SLC35B4, ZNF682, MRPL1, DIPK1A, RP11-439L8.2, RP11-771F20.1, HAUS1,
ZNF595, NPM1P42, PDSS2, RP11-229M1.2, NPM1P48, RPL7P51, CNEP1R1, ADAT2, RP11-734J24.1, RP11-5P22.1, RP11-488L18.1, BRMS1L, RPS7P15, RPSAP45, PAQR3, PAK1IP1, RPL21P107, STAMBP, LSM11, RPL23AP38, GTF2H2C_2, EXOSC2, TSLIG2, RPL7P33, RP11-483K5.2,
RPL7P8, PUM3, MED21, ZNF92, GUF1, PIGW, RINT1, PHAX, GRPEL2, RP11-366M4.1, RP11-255H23.2, RP3-522P13.1, PAICSP4, THAP10, AC073900.4, TMEM237, TXLNG, RP5-1021I20.4, RPL21P131, PPIL1, RPL21P33, DHX33, RWDD2B, KATNA1, PPIAP2,
CHAC2, RP11-405A12.1, RIC1, CDK5RAP1, AC007318.5, HNRNPA1P35, EEF1A1P42, SAAL1, ZNF676, MRPS9, FBXO28, HNRNPA1P12, RPL7P50, MRPL44, RP11-490K7.1, RP11-254A17.1, SKP1P1, SUPT3H, NPM1P5, ZHX1-C8orf76, CTD-2073O6.1, MIMS1, RP11-173A6.2, TRDMT1, HNRNPA1P69,
ZNF30, RP11-488L18.4, RP11-62E14.2, RPL7P12, RPL7P37, ZNF2, PEX3, ZNF208, RPL12P15, DUSP14, CTD-2116N17.1, OSGEPL1, DNAAF10, MAIP1, RPSAP29, CTD-2158P22.4, ZSCAN20, ANAPC4, THOC1, B3GAT2, RP11-367G18.2, TRAPPC13, RPS27AP1, C6orf163, HNRNPA1L3,
CEP76, HSPA8P11, TCP1P1, ADHFE1, NPM1P27, NSMAF, TEKT3, NPM1P33, MIX23, PRPF4, ATP5F1CP1, GPN1, HSP90AA4P, RP11-9D8.1, RP11-464D20.2, RPL23AP31, ACTBP14, HSPA8P5, AC144530.1, HNRNPCP6, POLR3C, CTB-1048E9.7, HSPD1P1, RPL21P71, UBLCP1,
RP4-604A21.1, RP11-336N8.3, STRBP, PPP1CC, EEF1A1P28, RP11-432N13.2, RPL7P58, EEF1A1P38, ZNF680, RP11-824M15.3, NPM1P10, EEF1A1P29, MTND4P26, RPL24P8, RPL23AP52, RPL7P15, RP4-814D15.2, HSP90B3P, NPM1P9, NBPF2P, RP11-463D19.2, AC009961.2, CDC23, RPS6P22, NIFKP6,
RPL7P25, RPL23AP61, KIAA1586, HNRNPCP3, ZNF708, RP11-444J21.2, ZNF107, CROT, EEF1A1P19, AP000620.1, RPL7P10, RP11-117N2.2, RPL21P103, OTUD6B, HSPA8P7, MAP1LC3B2, PABPC1P1, AC139143.2, UTP15, RNASEH1, KRT18P35, RAB28, EFCAB10, RPL23AP3, SINHCAFP1,
RPL7AP10, OR8B7P, BANF1P3, RFC3, ATPSCKMT, APTX, FNBP1P1, EEF1A1P33, HARS2, ZNF227, KCNIP4, RP11-3D23.1, EDRF1, RPL7P16, ZFP69, HNRNPA1P36, ZNF737, RPS19P1, RPL7P24, ZNF355P, CRIPT, TBC1D19, RP3-461F17.3, MSTN, RPL23AP77,
PPP2R2A, ZNF43, PGM2, TAS1R1, C22orf23, PRDX3P2, HNRNPA1P6, ACTG1P24, CTC-512J14.7, WDR36, MRPL35, SRFBP1, KRT18P60, ADH5P4, HSPA8P9, ZNF728, PABPC1P2, RP11-118H4.1, ATP5F1AP3, RP1-278E11.3, RP11-731J8.1, WDR41, RPL29P33, ACTL6A, HNRNPA1P26
